Gene set: chondrocyte morphogenesis
Species: Danio rerio
Database: FishEnrichr library Phenotype GeneRIF
Set type: genes linked to the term through PubMed papers that mention both

Genes (17):
192346, ctsk, frzb, gcm2, gli1, gpc4, hmgcs1, ihha, kif5ba, panx3, pth1a, ptk2ab, scfd1, shha, wls, wnt5b, wnt9a
